Organism: Danio rerio
Source: FishEnrichr library Phenotype GeneRIF Predicted zscore
Set type: genes predicted for the term from their co-expression with genes already linked to it

Genes (59):
- ahi1 (Abelson helper integration site 1)
- aldh1a2 (aldehyde dehydrogenase 1 family, member A2)
- amh (anti-Mullerian hormone)
- aspm (assembly factor for spindle microtubules)
- bbip1 (BBSome interacting protein 1)
- casp2 (caspase 2, apoptosis-related cysteine peptidase)
- cc2d2a (coiled-coil and C2 domain containing 2A)
- cdc14aa (cell division cycle 14Aa)
- cdk2 (cyclin dependent kinase 2)
- cdkl1 (cyclin dependent kinase like 1 (CDC2 related kinase))
- cep72 (centrosomal protein 72)
- cetn4 (centrin 4)
- cfap298 (cilia and flagella associated protein 298)
- cfap53 (cilia and flagella associated protein 53)
- cftr (CF transmembrane conductance regulator)
- cyp11a1.2 (cytochrome P450 family 11 subfamily A member 1, tandem duplicate 2)
- daw1 (dynein assembly factor with WD repeats 1)
- dmrt1 (doublesex and mab-3 related transcription factor 1)
- dnaaf4 (dynein axonemal assembly factor 4)
- drc4 (dynein regulatory complex subunit 4)
- dzip1 (DAZ interacting zinc finger protein 1)
- dzip1l (DAZ interacting zinc finger protein 1 like)
- ehd1b (EH domain containing 1b)
- elavl2 (ELAV like RNA binding protein 2)
- esco2 (establishment of sister chromatid cohesion N-acetyltransferase 2)
- foxj1a (forkhead box J1a)
- gsdf (gonadal somatic cell derived factor)
- hmmr (hyaluronan mediated motility receptor)
- ift38 (intraflagellar transport 38)
- ift56 (intraflagellar transport 56)
- ift88 (intraflagellar transport 88 homolog)
- irag2 (inositol 1,4,5-triphosphate receptor associated 2)
- kcnn1b (potassium calcium-activated channel subfamily N member 1b)
- kif11 (kinesin family member 11)
- kif17 (kinesin family member 17)
- map9 (microtubule-associated protein 9)
- mdm2 (MDM2 proto-oncogene)
- mmp9 (matrix metallopeptidase 9)
- mustn1a (musculoskeletal, embryonic nuclear protein 1a)
- ncln (nicalin)
- nptx2a (neuronal pentraxin 2a)
- nusap1 (nucleolar and spindle associated protein 1)
- oc90 (otoconin 90)
- odad3 (outer dynein arm docking complex subunit 3)
- ofd1 (OFD1 centriole and centriolar satellite protein)
- pgr (progesterone receptor)
- piwil1 (piwi-like RNA-mediated gene silencing 1)
- plk1 (polo-like kinase 1 (Drosophila))
- prok2 (prokineticin 2)
- racgap1 (Rac GTPase activating protein 1)
- rnf213a (ring finger protein 213a)
- ruvbl1 (RuvB-like AAA ATPase 1)
- ruvbl2 (RuvB-like AAA ATPase 2)
- slc2a10 (solute carrier family 2 member 10)
- stk36 (serine/threonine kinase 36 (fused homolog, Drosophila))
- sycp1 (synaptonemal complex protein 1)
- tmem67 (transmembrane protein 67)
- ttk (ttk protein kinase)
- ttll3 (tubulin tyrosine ligase-like family, member 3)

Gene list: motile cilium assembly
